Plasmid iModulon
Pseudomonas syringae pv. tomato DC3000, iModulonDB, dataset modulome

Function: Plasmid genes: conjugal transfer proteins, DNA primase, glycoside hydrolase, mobilization proteins, type III effectors, integrase, UV resistance protein A, replication initiation protein; efflux transporters, glycine metabolism, sarcosine oxidase subunits ( likely due to plasmid manipulation)
Category: Genomic
Method: independent component analysis of an RNA expression compendium
Expression variance explained: 0.61%

Member genes:
- PSPTO_0097: DUF1127 domain-containing protein [Function unknown]
- gbcA (PSPTO_0401): glycine-betaine demethylase subunit GbcA [Inorganic ion transport and metabolism]
- soxG (PSPTO_0457): sarcosine oxidase subunit gamma family protein [Amino acid transport and metabolism]
- soxA-1 (PSPTO_0458): sarcosine oxidase subunit alpha [Energy production and conversion]
- soxD-1 (PSPTO_0459): sarcosine oxidase subunit delta [Amino acid transport and metabolism]
- glyA-1 (PSPTO_0461): serine hydroxymethyltransferase [Amino acid transport and metabolism]
- hopAM1-1 (PSPTO_1022): type III effector
- PSPTO_2308: hypothetical protein
- PSPTO_RS15225: phenol degradation protein meta [Energy production and conversion]
- xylcC (PSPTO_2950): benzaldehyde dehydrogenase [Energy production and conversion]
- PSPTO_3587: multidrug/biocide efflux PACE transporter [Function unknown]
- PSPTO_3748: HlyD family efflux transporter periplasmic adaptor subunit [Defense mechanisms]
- PSPTO_4241: urea carboxylase-associated family protein [Inorganic ion transport and metabolism]
- PSPTO_RS23455: hypothetical protein
- PSPTO_4621: transporter [Function unknown]
- PSPTOB0047: hypothetical protein
- traL-1 (PSPTOB0058): conjugal transfer protein
- traO (PSPTOB0061): conjugal transfer protein TraO [Function unknown]
- PSPTOA0001: replication initiation protein [Transcription]
- PSPTOA0002: ultraviolet light resistance protein A [Transcription]
- PSPTOA0003: hypothetical protein [Replication, recombination and repair]
- PSPTOA0004: site-specific integrase [Replication, recombination and repair]
- PSPTO_A0072: tyrosine-type recombinase/integrase [Replication, recombination and repair]
- PSPTOA0005: type III effector
- PSPTOA0006: DUF4113 domain-containing protein [Replication, recombination and repair]
- PSPTO_RS29490: hypothetical protein
- PSPTOA0008: ParB/RepB/Spo0J family partition protein [Transcription]
- PSPTOA0009: ParA family protein [Cell cycle control, cell division, chromosome partitioning]
- PSPTO_RS29505: hypothetical protein [Replication, recombination and repair]
- PSPTOA0010: Tn3 family transposase [Replication, recombination and repair]
- PSPTOA0011: recombinase family protein [Replication, recombination and repair]
- PSPTOA0012: hypothetical protein [Function unknown]
- PSPTO_RS29525: hypothetical protein
- PSPTOA0014: AAA family ATPase [Cell cycle control, cell division, chromosome partitioning]
- PSPTOA0015: chromosome partitioning protein ParB [Function unknown]
- PSPTOA0016: peptidase S24 [Transcription]
- PSPTOA0017: CesT family type III secretion system chaperone [Function unknown]
- PSPTOA0018: type III effector [Function unknown]
- PSPTOA0019: hypothetical protein
- PSPTO_RS29565: IS91 family transposase [Replication, recombination and repair]
- PSPTOA0021: recombinase family protein [Replication, recombination and repair]
- PSPTOA0022: hypothetical protein [Function unknown]
- PSPTOA0024: hypothetical protein
- PSPTOA0025: DUF945 domain-containing protein [Function unknown]
- PSPTOA0026: hypothetical protein
- PSPTOA0027: mobilization protein
- PSPTOA0029: relaxase/mobilization nuclease domain-containing protein [Intracellular trafficking, secretion, and vesicular transport]
- PSPTOA0030: glycoside hydrolase family 25 protein [Cell wall/membrane/envelope biogenesis]
- PSPTOA0031: glycoside hydrolase family 10 protein [Function unknown]
- PSPTOA0032: glycoside hydrolase family 68 protein [Carbohydrate transport and metabolism]
- PSPTO_RS29625: Com family DNA-binding transcriptional regulator [Function unknown]
- PSPTOA0034: EAL domain-containing protein [Signal transduction mechanisms]
- PSPTOA0035: FadR family transcriptional regulator [Transcription]
- lhgO (PSPTOA0036): L-2-hydroxyglutarate oxidase [Function unknown]
- PSPTOA0037: MHS family MFS transporter [Amino acid transport and metabolism]
- PSPTOA0038: hypothetical protein
- PSPTOA0039: helix-turn-helix transcriptional regulator [Transcription]
- PSPTOA0040: transcriptional regulator [Transcription]
- PSPTOA0042: lytic transglycosylase domain-containing protein [Cell wall/membrane/envelope biogenesis]
- PSPTOA0044: type IV secretion system DotC family protein [Cell wall/membrane/envelope biogenesis]
- PSPTO_RS29690: hypothetical protein
- PSPTOA0047: phospholipase D family protein [Lipid transport and metabolism]
- PSPTO_RS29700: hypothetical protein
- PSPTOA0048: conjugal transfer protein
- PSPTO_RS29710: DNA primase
- PSPTOA0056: conjugal transfer protein TraR
- PSPTOA0057: type II toxin-antitoxin system RelE/ParE family toxin [Function unknown]
- PSPTOA0058: hypothetical protein
- PSPTOA0060: conjugal transfer protein [Intracellular trafficking, secretion, and vesicular transport]
- PSPTOA0061: hypothetical protein
- traW (PSPTOA0062): conjugal transfer protein TraW
- PSPTOA0063: conjugal transfer protein TraX
- PSPTOA0064: DotA/TraY family protein
- PSPTO_RS29790: hypothetical protein
- excA (PSPTOA0065): plasmid IncI1-type surface exclusion protein ExcA
- PSPTOA0066: conjugal transfer protein
- PSPTOA0067: DsbC family protein [Post-translational modification, protein turnover,and chaperones]
- PSPTOA0069: hypothetical protein
- PSPTOA0070: hypothetical protein
- PSPTO_RS29995: hypothetical protein
